# acrofacial dysostosis, Weyers type

Organism: Homo sapiens
Source: GenCC gene-disease validity submissions

Genes (3):
- CTNNB1 (catenin beta 1): supportive (autosomal dominant, Orphanet) PMID:38173341
- EVC (EvC ciliary complex subunit 1): limited (unknown, Labcorp Genetics (formerly Invitae)) PMID:7628126 PMID:10700184; supportive (autosomal dominant, Orphanet) PMID:10700184; definitive (autosomal recessive, G2P) PMID:7218275 PMID:7628126
- EVC2 (EvC ciliary complex subunit 2): strong (autosomal dominant, Ambry Genetics); strong (autosomal dominant, Labcorp Genetics (formerly Invitae)) PMID:16404586 PMID:17024374; supportive (autosomal dominant, Orphanet) PMID:16404586 PMID:22791528; definitive (autosomal recessive, G2P) PMID:16404586; 1 more

Identifier: MONDO:0008673
